# cerebellum white matter

Organism: Mus musculus
Source: Alliance of Genome Resources curated wild-type expression
Aspect: anatomical structure

Genes expressed here (152):
- Abtb2: (TS28, RNA in situ) PMID:15618518
- Acly: (TS28, knock-in reporter) PMID:14662765
- Acp2: (TS28, RNA in situ) PMID:1506664
- Adamts4: (TS28, knock-in reporter)
- Adamts5: (TS28, knock-in reporter)
- Adgrb2: (TS28, knock-in reporter)
- Adgre5: (TS28, knock-in reporter)
- Adipor2: (TS28, knock-in reporter)
- Adk (adenosine kinase): (TS28, immunohistochemistry) PMID:33863781
- Aif1 (allograft inflammatory factor 1): (TS28, immunohistochemistry) PMID:20737593; (TS28, immunohistochemistry) PMID:21085684
- Anxa7: (TS28, immunohistochemistry) PMID:15819996
- Arf1: (TS28, immunohistochemistry) PMID:38227057
- Arf2: (TS28, immunohistochemistry) PMID:38227057
- Arf3: (TS28, immunohistochemistry) PMID:38227057
- Ascl1: (TS27, RNA in situ) PMID:19217896; (TS26, RNA in situ) PMID:19217896; 2 more
- Atm: (TS28, RNA in situ) PMID:9697112
- Atp8a1: (TS28, knock-in reporter)
- Axl: (TS28, knock-in reporter)
- B3galt5: (TS28, knock-in reporter)
- Bcar1: (TS28, immunohistochemistry) PMID:16687575; (TS28, RNA in situ) PMID:16687575
- Cacna1c: (TS28, knock-in reporter)
- Caln1: (TS28, RNA in situ) PMID:11286509
- Capn5: (TS28, knock-in reporter)
- Capn7: (TS28, knock-in reporter)
- Casp12: (TS28, knock-in reporter)
- Casp3: (TS27, immunohistochemistry) PMID:20596079
- Ccm2: (TS28, RNA in situ) PMID:16455310
- Celsr2: (TS28, knock-in reporter)
- Cep164: (TS28, knock-in reporter) PMID:31990917; (TS27, knock-in reporter) PMID:31990917
- Chst3: (TS28, knock-in reporter)
- Cln3 (CLN3 lysosomal/endosomal transmembrane protein, battenin): (TS26, immunohistochemistry) PMID:25303899
- Cln5: (TS26, immunohistochemistry) PMID:25303899
- Cnp: (TS28, immunohistochemistry) PMID:11744704
- Coro1c: (TS28, immunohistochemistry) PMID:15813925
- Cspg4: (TS28, immunohistochemistry) PMID:10366628
- Emp1: (TS23, immunohistochemistry) PMID:10521561
- Esrra: (TS28, knock-in reporter)
- Esrrg: (TS28, knock-in reporter)
- F3: (TS28, immunohistochemistry) PMID:16409465
- Fat4: (TS28, RNA in situ) PMID:16059920
- Foxp2: (TS28, immunohistochemistry) PMID:41236144
- Fzd1: (TS28, knock-in reporter)
- Fzd10: (TS28, knock-in reporter)
- Gaa: (TS28, RNA in situ) PMID:10233847
- Gabbr1: (TS28, knock-in reporter)
- Gabra4: (TS28, knock-in reporter)
- Gad1: (TS28, immunohistochemistry) PMID:35935334
- Gfap: (TS28, RNA in situ) PMID:7720210; (TS28, immunohistochemistry) PMID:10753908; 5 more
- Gnaq: (TS28, immunohistochemistry) PMID:11685543
- Gnaz: (TS28, immunohistochemistry) PMID:11685543
- Gpr19: (TS28, knock-in reporter)
- Gpr37: (TS28, knock-in reporter)
- Grik5: (TS28, knock-in reporter)
- Grk5: (TS28, knock-in reporter)
- Grm3: (TS28, knock-in reporter)
- Grm7: (TS28, knock-in reporter)
- Grn: (TS27, immunohistochemistry) PMID:20737593; (TS28, immunohistochemistry) PMID:20737593
- Gsk3b: (TS28, knock-in reporter)
- Hmgb2: (TS28, RNA in situ) PMID:15618518
- Hspa5: (TS28, immunohistochemistry) PMID:16282978
- Htr7: (TS28, knock-in reporter)
- Ism1: (TS28, immunohistochemistry) PMID:24675886
- Kirrel2: (TS28, RNA in situ) PMID:20004188
- Klk6: (TS28, immunohistochemistry) PMID:10753908; (TS28, immunohistochemistry) PMID:11950511; 1 more
- Kndc1: (TS28, RNA in situ) PMID:17984326; (TS28, RNA in situ) PMID:18603407
- Krit1: (TS28, RNA in situ) PMID:16455310
- Lats2 (large tumor suppressor 2): (TS28, knock-in reporter)
- Lhx1: (TS20, immunohistochemistry) PMID:28912684
- Lhx5: (TS28, RNA in situ) PMID:15618518; (TS20, immunohistochemistry) PMID:28912684
- Llgl1 (LLGL1 scribble cell polarity complex component): (TS28, immunohistochemistry) PMID:25050931
- Lmbr1l: (TS28, knock-in reporter)
- Lpar1: (TS28, immunohistochemistry) PMID:30847983; (TS28, RNA in situ) PMID:9717712
- Magi3: (TS28, immunohistochemistry) PMID:15652357
- Mapkapk2: (TS28, knock-in reporter)
- Matn4: (TS28, immunohistochemistry) PMID:11279097
- Mbp: (TS28, RNA in situ) PMID:21085684; (TS28, RNA in situ) PMID:11390667; 3 more
- Mmp16: (TS28, knock-in reporter)
- Mobp: (TS28, RNA in situ) PMID:9272636; (TS28, RNA in situ) PMID:18603407
- Mpl: (TS28, immunohistochemistry) PMID:20667107; (TS27, immunohistochemistry) PMID:20667107
- Msi1: (TS27, immunohistochemistry) PMID:11588182; (TS28, immunohistochemistry) PMID:11588182
- Msi2: (TS27, immunohistochemistry) PMID:11588182
- Mtmr1: (TS28, knock-in reporter)
- Mtmr2: (TS28, knock-in reporter)
- Mycl: (TS28, RNA in situ) PMID:15618518
- Nav2: (TS28, RNA in situ) PMID:32081718
- Ndp: (TS28, knock-in reporter) PMID:21055480
- Nefl (neurofilament, light polypeptide): (TS28, immunohistochemistry) PMID:18687884
- Nes: (TS27, RNA in situ) PMID:7720210
- Nhlh2: (TS28, RNA in situ) PMID:15618518
- Nr4a1: (TS28, RNA in situ) PMID:15618518
- Nr4a3 (nuclear receptor subfamily 4, group A, member 3): (TS28, RNA in situ) PMID:15618518
- Nwd1: (TS28, immunohistochemistry) PMID:30004576
- Olig1: (TS28, RNA in situ) PMID:15618518
- Olig2: (TS28, RNA in situ) PMID:15618518
- Opalin: (TS28, RNA in situ) PMID:18490449; (TS28, RNA in situ) PMID:18603407; 1 more
- Otud6b: (TS28, knock-in reporter) PMID:28343629
- Pax2 (paired box 2): (TS20, immunohistochemistry) PMID:28912684; (TS26, immunohistochemistry) PMID:28912684
- Pcna: (TS28, immunohistochemistry) PMID:10891596
- Pdcd10: (TS28, RNA in situ) PMID:16455310
- Pitpnm1 (phosphatidylinositol transfer protein, membrane-associated 1): (TS28, RNA in situ) PMID:12562526
- Pld4: (TS28, RNA in situ) PMID:21085684
- Plp1: (TS28, RNA in situ) PMID:10493736; (TS28, immunohistochemistry) PMID:10493736; 3 more
- Pou3f1: (TS28, immunohistochemistry) PMID:35935334; (TS26, immunohistochemistry) PMID:35935334
- Ppard: (TS28, knock-in reporter)
- Ppm1f: (TS28, knock-in reporter)
- Ppm1g: (TS28, knock-in reporter)
- Prickle1: (TS28, knock-in reporter) PMID:23420014
- Prkaa2: (TS28, immunohistochemistry) PMID:10098881
- Prkab1: (TS28, immunohistochemistry) PMID:10098881
- Prkaca: (TS28, RNA in situ) PMID:2619996
- Prkacb: (TS28, RNA in situ) PMID:2619996
- Prkn: (TS28, immunohistochemistry) PMID:11675120
- Prox1: (TS28, knock-in reporter) PMID:17117441; (TS28, immunohistochemistry) PMID:17117441
- Ptch2: (TS28, knock-in reporter)
- Ptf1a: (TS28, immunohistochemistry) PMID:20004188
- Ptpro: (TS28, knock-in reporter)
- Qki: (TS28, RNA in situ) PMID:8589716
- Qsox1: (TS27, immunohistochemistry) PMID:18034316; (TS21, immunohistochemistry) PMID:18034316; 1 more
- Rgs4: (TS28, knock-in reporter)
- Sema5a (sema domain, seven thrombospondin repeats (type 1 and type 1-like), transmembrane domain (TM) and short cytoplasmic domain, (semaphorin) 5A): (TS28, knock-in reporter)
- Sema6c: (TS28, knock-in reporter)
- Sgo1: (TS28, immunohistochemistry) PMID:28748208
- Sil1: (TS28, immunohistochemistry) PMID:16282978
- Skil: (TS28, RNA in situ) PMID:8834472
- Slc17a6: (TS28, immunohistochemistry) PMID:35935334
- Slc29a4: (TS28, immunohistochemistry) PMID:17408864
- Slc40a1: (TS28, knock-in reporter)
- Slc6a11: (TS28, knock-in reporter)
- Slc6a9: (TS28, knock-in reporter)
- Slc9a6: (TS28, knock-in reporter)
- Sox11: (TS28, RNA in situ) PMID:10925158
- Sox4: (TS28, RNA in situ) PMID:10925158
- Sox8: (TS28, knock-in reporter) PMID:11564878
- Spi1: (TS28, RNA in situ) PMID:15618518
- St8sia2: (TS27, RNA in situ) PMID:9231707
- Tenm3: (TS28, immunohistochemistry) PMID:12915301
- Tenm4 (teneurin transmembrane protein 4): (TS28, immunohistochemistry) PMID:12915301; (TS28, RNA in situ) PMID:12915301
- Tfap2a: (TS27, immunohistochemistry) PMID:28912684; (TS20, immunohistochemistry) PMID:28912684; 3 more
- Tfap2b: (TS26, immunohistochemistry) PMID:28912684; (TS28, RNA in situ) PMID:15618518; 3 more
- Tgfbr1: (TS28, knock-in reporter)
- Thbs3: (TS26, immunohistochemistry) PMID:8288588
- Tmem50b: (TS28, immunohistochemistry) PMID:18541381
- Tmem98: (TS28, RNA in situ) PMID:30249802
- Tnk2: (TS28, immunohistochemistry) PMID:16052498
- Tpp1: (TS28, knock-in reporter)
- Tsc22d4: (TS28, RNA in situ) PMID:15618518
- Uchl1: (TS28, knock-in reporter)
- Vcan: (TS28, immunohistochemistry) PMID:26385570
- Wac: (TS28, immunohistochemistry) PMID:37402055
- Yap1: (TS27, immunohistochemistry) PMID:31586559
- Zbtb20: (TS28, immunohistochemistry) PMID:11744704
- Zfp488: (TS28, RNA in situ) PMID:16908628

Further genes annotated to more specific terms (7):
Ntrk2, Smarcd3, Id4, Ptprd, Mmp9, Cntn1, Epha4

Identifier: EMAPA:35235
Parent terms: is a brain white matter; part of cerebellum
Child terms with annotated genes: cerebellar peduncle (9)
